Acetyl-CoA transporter (SLC33A1)
Therapeutic Target Database, patented-recorded target

Gene: SLC33A1
Synonyms: Solute carrier family 33 member 1; Acetyl-coenzyme A transporter 1; Acetyl-CoA transporter 1; AT1 protein; AT-1; ACATN
Class: Major facilitator
Function: Negatively regulates BMP signaling. Probable acetyl-CoA transporter necessary for O-acetylation of gangliosides.

Drugs by highest clinical status
Patented: US8592431, 457 (inhibitor); US8592431, 181 (inhibitor); US8592431, 185 (inhibitor)
Investigative: [14C]acetylCoA (modulator)
